Organism: Homo sapiens
Source: DisGeNET, all sources
Class: Sign or Symptom

Score below 0.1, mostly text-mined (22):
- MOS (MOS proto-oncogene, serine/threonine kinase)
- ALDH7A1 (aldehyde dehydrogenase 7 family member A1)
- CRP (C-reactive protein)
- SMCP (sperm mitochondria associated cysteine rich protein)
- NEFL (neurofilament light chain)
- PAM (peptidylglycine alpha-amidating monooxygenase)
- CNTN3 (contactin 3)
- SGCA (sarcoglycan alpha)
- SMS (spermine synthase)
- TTN (titin)
- RBM14 (RNA binding motif protein 14)
- KANK2 (KN motif and ankyrin repeat domains 2)
- LRIT1 (leucine rich repeat, Ig-like and transmembrane domains 1)
- CACYBP (calcyclin binding protein)
- MOCOS (molybdenum cofactor sulfurase)
- ATF7IP (activating transcription factor 7 interacting protein)
- ZC4H2 (zinc finger C4H2-type containing)
- SHCBP1 (SHC binding and spindle associated 1)
- TP53INP1 (tumor protein p53 inducible nuclear protein 1)
- TSACC (TSSK6 activating cochaperone)
- RSS
- RBM14-RBM4 (RBM14-RBM4 readthrough)

Disease: Bodily Pain
UMLS: C3890602
